Organism: Homo sapiens
Source: HGNC gene groups

Members (5):
ITGAL, CD177, ITGAM, FCGR3B, SLC44A2

Gene group: Human neutrophil antigens (HNA)
References: PMID:24685245.
Identifier: HGNC group 3684
